Transcription factor: ELK1 (ETS transcription factor ELK1)
Species: Homo sapiens
Database: ChEA3 tissue library, heart
Content: genes co-expressed with the factor in samples of this tissue

Co-expressed genes (300):
SLC10A3, STK10, SRP19, CCDC87, POLR3G, TPT1P9, ACTG1P12, TREML1, RP11-248E9.7, PPIL6, FARSB, AL353662.1, RHCE, CTC-281F24.3, CTD-2521M24.4, LAT, JSRP1, MPPE1, PARPBP, TMSB4XP4, SLC24A3, GIN1, ZNF789, WDR24, WHAMMP3,
RBM10, FAM117B, PPHLN1, TXNL4B, CWF19L1, VKORC1L1, STON2, CHTF8, TXNDC12, SLC35B1, SEPTIN7P2, TSPAN33, GTF2A2, BMI1, STMP1, EYA3, MRPS16, RGP1, DNM3, MAD2L1, CERT1, ZNF384, MALSU1, EXOC4, CAMTA2,
STIM1, DNAJB14, VPS26C, NUDCD3, CFAP69, MAX, KLF3, H2AC6, RNF169, TNFAIP2, NPC1, IRGQ, DAAM2, SCYL2, INKA2, PIAS1, VMA12, ZNF383, ZNF252P, ACYP2, TMEM209, DDI2, RANGAP1, HADH, FBXO38,
FAM168B, GRK6, G3BP2, EIF4E, CHPF2, TRIM13, NUP133, GABARAPL2, ABL2, ATG2B, RIOK3, EHD4, SP2, WBP2, ARID3B, SLC35E1, ANK1, TMX3, GOLM1, H2BC18, ZC3H6, PRKAR2B, OAZ2, TTC7B, RXRA,
PFDN5, MTPN, LARP4B, PAQR5, KDM3B, PCSK7, SUN1, ALOX12, FAM78A, RNF103, RPL28, POLR2J3, HERC2, DNMT1, ZBTB4, TGFB1, DIRAS1, CUX1, LIMS1, CEP120, ATF4, YWHAQ, PSAT1, ACTN1, NRGN,
NAP1L1, NCOR1, TMEM258, MTCO2P12, CAPZA2, TMEM40, CKB, CCNG1, CHD9, HNRNPUL2-BSCL2, EZR, CALR, PPBP, ATF1, TAGLN2, SCAND3, ITGA2B, EIF4EBP2, ATP5F1E, GHITM, RPL18A, LTBP3, HBA1, SON, RPUSD1,
SMPD2, SNAPC2, SPATA2L, CCDC71, ZNF408, TRMT61A, NCLN, R3HDM4, SIRT6, NACA, SLC66A1, RPS6KA4, CHMP1A, SLC52A2, TMEM150A, NFKBIL1, FKBPL, MPG, SLC75A1, TMEM115, YDJC, BRMS1, TPRA1, YIF1B, SLC39A1,
UBTD1, MAP7D1, B3GAT3, RPS29, AGTRAP, ARF5, GFUS, CTU2, SPHK2, AP2A1, ZFPL1, TMEM250, SLC61A1, GRINA, ADAT3, DDX49, B4GALT2, SSH3, GPR137, CEP170B, SCAF1, SLC45A3, INTS5, ARHGDIA, GIPC1,
TRAPPC14, CARD19, MAP2K2, GNB2, TFE3, SDF4, ZNF668, GPX1, SLC27A4, AKT1S1, VARS1, BORCS8-MEF2B, IKBKG, RBCK1, BCAP31, SLC39A3, PSMD3, WDR46, FRMD8, FKBP8, REXO1, PEPD, MOGS, GAA, DRAP1,
DPH2, FBXL6, YKT6, EIF5A, BOP1, RHOG, KLF16, YIF1A, TSSK6, AP2S1, PIP5K1C, LRFN3, APH1A, CD320, CHPF, ITPA, NACC1, PEX16, VKORC1, RHBDF1, DOHH, MED26, NCDN, KPTN, LMF2,
PGAP6, IRAK1, TMEM198, RFNG, CD276, TSSC4, COMMD5, STX5, GAS2L1, TPD52L2, HPS6, SLC38A10, ZNF598, TRABD, PTDSS2, TRAF7, PRPF19, PI4K2A, COASY, XKR8, NAGLU, MAPK7, BYSL, GLI4, TMEM208,
LMAN2, ZNF319, ZMYND19, RIC8A, RABAC1, ATP13A1, ABHD8, FBXW9, MGAT4B, NDOR1, CDIPT, SDHAF1, SLC39A7, CLPP, ATAD3A, SLC45A1, RGS19, TSPAN17, KLHL17, ANAPC2, HGH1, PHETA1, SLC35B2, VAT1, SYDE1
